Disease: Emery-Dreifuss muscular dystrophy
Species: Homo sapiens
Database: Alliance of Genome Resources disease annotations
Description: A muscular dystrophy that chiefly affects muscles used for movement (skeletal) and heart (cardiac) muscle.
Identifier: DOID:11726
Synonyms: benign scapuloperoneal muscular dystrophy with cardiomyopathy; benign scapuloperoneal muscular dystrophy with early contractures; EDMD; Emery Dreifuss syndrome; Emery-Dreifuss type muscular dystrophy; humeroperoneal neuromuscular disease
Parent terms: is a muscular dystrophy
Child terms with annotated genes: scapuloperoneal myopathy (11); X-linked Emery-Dreifuss muscular dystrophy 1 (1); autosomal dominant Emery-Dreifuss muscular dystrophy 4 (1); autosomal dominant Emery-Dreifuss muscular dystrophy 5 (1); X-linked Emery-Dreifuss muscular dystrophy 6 (1); autosomal dominant Emery-Dreifuss muscular dystrophy 7 (1); Autosomal Emery-Dreifuss Muscular Dystrophy (3)
Evidence codes: IAGP association of genotype and phenotype; IEA electronic annotation

Associated genes (13):
- LMNB2 (lamin B2): implicated via orthology, IEA based on lmn-1 (Cel)
- HOOK1 (hook microtubule tethering protein 1): implicated via orthology, IEA based on zyg-12 (Cel)
- EMD (emerin): implicated, IAGP PMID:7894480
- SYNE2 (spectrin repeat containing nuclear envelope protein 2): implicated via orthology, IEA based on anc-1 (Cel)
- LMNA (lamin A/C): implicated, IAGP PMID:12196663 | implicated via orthology, IEA based on Lmna (Mmu), lmn-1 (Cel)
- LEMD3 (LEM domain containing 3): implicated via orthology, IEA based on lem-2 (Cel)
- LEMD2 (LEM domain nuclear envelope protein 2): implicated via orthology, IEA based on lem-2 (Cel)
- LMNB1 (lamin B1): implicated via orthology, IEA based on lmn-1 (Cel)
- HOOK3 (hook microtubule tethering protein 3): implicated via orthology, IEA based on zyg-12 (Cel)
- ZMPSTE24 (zinc metallopeptidase STE24): implicated via orthology, IEA based on Zmpste24 (Mmu)
- LEMD1 (LEM domain containing 1): implicated via orthology, IEA based on emr-1 (Cel)
- HOOK2 (hook microtubule tethering protein 2): implicated via orthology, IEA based on zyg-12 (Cel)
- SYNE1 (spectrin repeat containing nuclear envelope protein 1): implicated via orthology, IEA based on Msp300 (Dme), anc-1 (Cel)

Further genes annotated to more specific terms (12):
FHL1 MYH1 MYH13 MYH15 MYH2 MYH3 MYH4 MYH6 MYH7 MYH7B MYH8 TMEM43
